neurogenesis
Caenorhabditis elegans, Gene Ontology annotations

Generation of cells within the nervous system.

Identifier: GO:0022008
Synonyms: nervous system cell generation
Parent terms: is a cell differentiation; part of nervous system development
Child terms with annotated genes: gliogenesis (2); generation of neurons (285)
Aspect: biological process
Evidence codes: IBA biological aspect of ancestor; IEA electronic annotation; IMP mutant phenotype; ISS sequence or structural similarity

Genes annotated directly (3):
- aha-1 (Aryl hydrocarbon receptor nuclear translocator homolog): involved in, IMP PMID:15136141
- R74.7 (Putative tRNA (cytidine(32)/guanosine(34)-2'-O)-methyltransferase): involved in, ISS
- unc-53 (Adapter protein unc-53;Calponin-homology (CH) domain-containing protein): involved in, IEA

Genes annotated directly: involved in, IBA (4):
dagl-2, let-756, tag-30, wdr-62

Further genes annotated to more specific terms (285):
abi-1, acs-17, acs-4, alfa-1, alr-1, apl-1, ast-1, atat-2, axl-1, bet-1, bub-1, bug-1, C33F10.8, C34F6.10, C49H3.3, cam-1, catp-8, cdh-1, cdh-12, cdh-4, cdh-5, cdh-8, cdk-5, cdka-1, cebp-1,
ced-10, ceh-10, ceh-100, ceh-12, ceh-14, ceh-16, ceh-17, ceh-2, ceh-20, ceh-23, ceh-31, ceh-32, ceh-36, ceh-37, ceh-40, ceh-43, ceh-45, ceh-5, ceh-53, ceh-54, ceh-60, ceh-8, ceh-87, ceh-9, ceh-99,
cfi-1, cfz-2, che-1, cle-1, clec-38, clr-1, cmk-1, cnd-1, cnt-2, cog-1, col-99, crml-1, cwn-1, cwn-2, ddr-1, ddr-2, dep-1, dex-1, dgn-1, dgn-2, dhc-1, die-1, dlk-1, dma-1, dmd-3,
dsc-1, dsh-1, dsh-2, dyf-7, efn-2, efn-3, efn-4, egl-13, egl-19, egl-20, egl-44, egl-46, egl-5, enu-3.1, enu-3.2, enu-3.3, enu-3.5, enu-3.6, eor-1, epi-1, F20H11.4, F54F2.7, fax-1, fkh-2, fkh-9,
fln-1, fmi-1, gex-2, gex-3, gpn-1, grdn-1, ham-1, hch-1, hlh-14, hlh-16, hlh-17, hlh-2, hlh-3, hlh-31, hlh-32, hlh-34, hmr-1, ina-1, irx-1, kal-1, klc-2, kpc-1, lam-1, lam-2, lep-2,
let-23, lim-4, lim-6, lim-7, lin-11, lin-14, lin-18, lin-23, lin-28, lin-32, lin-44, lrk-1, lsy-2, lsy-27, M04G7.2, mab-20, mab-23, madd-2, madd-4, magu-2, manf-1, maph-1.1, maph-1.2, maph-1.3, mau-2,
max-2, mec-15, mec-17, mec-3, mel-11, mig-10, mig-15, mig-2, mig-21, mig-32, mig-5, mkk-4, mlk-1, mls-2, mnr-1, mom-2, mom-5, mop-25.2, mup-2, nab-1, ncam-1, ngn-1, nhr-111, nhr-229, nid-1,
nmgp-1, nmy-2, nphp-4, oig-1, pag-3, pak-1, par-1, par-4, pig-1, pink-1, pix-1, plx-2, pmk-3, pros-1, pry-1, ptp-3, ptrg-1, pxf-1, pxn-2, R06F6.8, rac-2, rack-1, ref-1, ref-2, rhgf-1,
rig-3, rig-6, rin-1, rpm-1, sad-1, sax-1, sax-2, sax-3, scrt-1, sem-2, sem-4, seu-1, slt-1, smp-1, smp-2, smu-1, smu-2, sop-2, sor-3, sox-2, sox-3, spas-1, spat-3, spon-1, sptf-1,
sptf-3, src-1, strd-1, sut-6, svh-1, svh-2, syg-1, syg-2, T07F12.4, T28F4.3, tax-2, tax-4, tbx-2, ten-1, tmem-107, tmem-132, ttx-1, ttx-3, unc-104, unc-115, unc-129, unc-130, unc-2, unc-3, unc-30,
unc-33, unc-39, unc-4, unc-40, unc-42, unc-44, unc-5, unc-51, unc-55, unc-6, unc-62, unc-70, unc-76, unc-8, unc-86, vab-1, vab-8, wrk-1, wve-1, Y105C5A.24, Y39A3A.4, Y46G5A.29, Y47G6A.5, Y48G9A.9, Y71G12B.31,
Y71H2AM.12, zag-1, zfr-1, zig-1, zig-11, zig-3, zig-4, ZK616.65, ztf-11, ztf-6
